Disease: Eye Abnormalities
Species: Homo sapiens
Database: DisGeNET, all sources
UMLS: C0015393
Class: Congenital Abnormality

Score 0.3 or more (18):
- JAG1 (jagged canonical Notch ligand 1)
- APAF1 (apoptotic peptidase activating factor 1)
- APC (APC regulator of Wnt signaling pathway)
- BMPR1A (bone morphogenetic protein receptor type 1A)
- BMPR1B (bone morphogenetic protein receptor type 1B)
- CECR (cat eye syndrome chromosome region)
- COL4A1 (collagen type IV alpha 1 chain)
- NDST1 (N-deacetylase and N-sulfotransferase 1)
- PAX6 (paired box 6)
- SHH (sonic hedgehog signaling molecule)
- TFAP2A (transcription factor AP-2 alpha)
- TGFB2 (transforming growth factor beta 2)
- TGFBR2 (transforming growth factor beta receptor 2)
- VSX1 (visual system homeobox 1)
- IFT122 (intraflagellar transport 122)
- FREM1 (FRAS1 related extracellular matrix 1)
- SH3PXD2B (SH3 and PX domains 2B)
- CRPPA (CDP-L-ribitol pyrophosphorylase A)

Score below 0.1, mostly text-mined (36):
SOX2, DAG1, MAB21L2, LAMB2, OTX2, PITX2, RBP4, POMT1, BMP4, CASP3, COL11A1, EGF, GCH1, GJA8, HCCS, LRP6, LRP5, NEU1, NF2, SIX6, RPS7, RPS19, SALL2, SRY, NR2E1,
TUBA1A, SIPA1L3, REM1, P4HTM, POMGNT1, CDK5RAP2, STRA6, FTO, SRD5A3, EGFLAM, OFCC1
